Gene set: Downstream signal transduction
Species: Homo sapiens
Database: Harmonizome dataset Reactome Pathways 2014
Link: http://www.reactome.org/PathwayBrowser/#/R-HSA-186763
Set type: pathway

Genes (161):
FOXO4, FGF22, TSC2, MAP2K2, PRKAR2A, MAPKAP1, KIT, KRAS, TNRC6C, STAT5B, LCK, ADCY5, ADCY6, NCK2, CD28, NR4A1, MDM2, ERBB4, CAMK4, FGF23, FGF8, CDKN1A, PDE1C, KITLG, PTEN,
PRKACG, PRKAR1A, CASP9, FOXO3, NRAS, RPS6KB2, PIK3R3, PIK3CB, JAK1, AGO2, NRG4, FGF16, CREB1, NRG3, PRKACA, TNRC6B, STAT5A, GRB2, STAT6, FGFR4, TNRC6A, PRKCG, RAPGEF1, TRIB3, ITPR1,
ADCY9, RICTOR, FGF2, BAD, FGF18, PDE1B, GSK3A, IL6, MAPK3, THEM4, AKT1S1, PIK3CD, PHLPP2, FGF5, PIK3R1, CRK, NCK1, FGF1, PDGFB, GSK3B, NRG2, PIK3R2, CDKN1B, MIR26A2, MIR26A1,
CD80, GAB1, CRKL, GRB7, FGF4, IL6R, VAV1, FOXO1, ADCY2, PDGFRA, PRKCA, FGF6, FGF3, PRKCE, BTC, MAPK1, PRKACB, GRK2, AKT3, AKT2, ITPR3, CD19, STAT1, MAP2K1, ITPR2,
FGF19, FGF9, FGF10, SOS1, YWHAB, PHLPP1, ERBB3, PLCG1, PDPK1, ADCY7, PIK3CA, ADCY1, FGFR3, PRKCD, AGO1, MOV10, STAT3, MTOR, NRG1, PRKAR2B, BCAR1, FGFR1, FGFR2, AGO3, FYN,
IRS2, RASA1, AGO4, JAK2, EGF, PDE1A, IL6ST, AKT1, CDK1, PDGFRB, PTPN11, ERBB2, FGF20, HRAS, ADCY8, HBEGF, FGF7, SRC, FRS2, ADCY3, CD86, PDGFA, IRS1, MLST8, CALM1,
RAF1, FGF17, KL, PRKAR1B, CHUK, TYK2, EREG, EGFR, ADCY4, TRAT1, KLB
